GO term: female meiosis II
Species: Rattus norvegicus
Database: Gene Ontology annotations
Description: The cell cycle process in which the second meiotic division occurs in the female germline.
Identifier: GO:0007147
Synonyms: female meiosis II nuclear division
Parent terms: is a meiosis II; is a female meiotic nuclear division
Aspect: biological process
Evidence codes: ISO sequence orthology

Genes annotated directly (2):
- Mastl (microtubule associated serine/threonine kinase-like): acts upstream of or within, ISO
- Dazl (deleted in azoospermia-like): acts upstream of or within, ISO
